# CpxR iModulon

Organism: Pseudomonas aeruginosa PAO1
Source: iModulonDB, dataset precise411
Method: independent component analysis of an RNA expression compendium
Expression variance explained: 0.20%

Member genes:
- mexA (PA0425): multidrug resistance protein MexA [Cell wall/membrane/envelope biogenesis]
- PA0493: acetyl-CoA carboxylase biotin carboxyl carrier protein subunit [Lipid transport and metabolism]
- trxB2 (PA0849): thioredoxin reductase [Energy production and conversion]
- PA1864: transcriptional regulator [Transcription]
- PA2525: hypothetical protein [Cell wall/membrane/envelope biogenesis]
- PA2526: resistance-nodulation-cell division (RND) efflux transporter [Defense mechanisms]
- PA2527: resistance-nodulation-cell division (RND) efflux transporter [Defense mechanisms]
- PA2528: resistance-nodulation-cell division (RND) efflux membrane fusion protein [Cell wall/membrane/envelope biogenesis]
- PA3205: hypothetical protein [Cell motility]
- PA3206: two-component sensor [Signal transduction mechanisms]
- PA3207: hypothetical protein
- PA3575: hypothetical protein [Energy production and conversion]
- PA3963a: hypothetical protein
- PA4513: oxidoreductase [Inorganic ion transport and metabolism]

Regulator: CpxR or ParB
Function: Various stress response
Category: Antibiotic Resistance
Overlap with the known regulon: precision 36%, recall 56%
